Set: Leukodystrophy
Species: Homo sapiens
Database: Enrichr library Rare Diseases AutoRIF ARCHS4 Predictions
Set type: genes associated with a disease
Resource: https://amp.pharm.mssm.edu/geneshot/

Genes (200):
CMKLR1, FTH1, TNS3, ARL8A, CLPTM1, CTSL, TPP1, AP5Z1, FLVCR2, LHFPL2, PLD3, MSC, ENG, GPR84, PIK3R5, ARHGAP31, CTSB, RAB7B, SLC15A3, IFI30, AGAP3, MINK1, PPARD, UNC93B1, CSF1R,
PI4K2A, PPP1R12C, RASSF4, GAS7, SLC43A2, TREM2, TOM1, CCRL2, IFNGR2, NPL, ITPK1, VSIG4, TRPM2, MMP19, CST3, FURIN, LILRB4, FOLR2, MAPKAPK2, CD4, CD81, TCIRG1, RNASE1, FTL, CH507-9B2.1,
METRNL, ABCD1, WBP2, RAB35, GRN, PLEKHM2, MYO9B, NR1H3, CTSH, AMPD3, DHX58, EHD1, PILRA, SEMA6B, TOLLIP, TNFRSF1B, FUCA1, SQSTM1, LILRB2, CTSA, RAB5C, TYROBP, IL1RN, USF2, NUCB1,
SIGLEC1, GM2A, TICAM1, HMOX1, PLA2G7, SRC, RELB, PDXK, CTSD, AMDHD2, HEXB, ACP5, SIRPA, TSPAN4, AP1B1, GAK, SBNO2, ARHGEF10L, SLAMF8, GNS, SQOR, DNAJB2, BCL3, DBNDD2, PLEKHO2,
KCNK13, C1QC, CYP27A1, TNIP1, ICAM1, STAB1, RNF19B, MVP, ZC3H12A, TPCN1, CLCN7, ABCA2, SDF4, PSAP, ZFYVE28, SIGLEC9, RXRA, CD163, LILRB5, RALGDS, CD68, DPP7, WDR81, CCR5, NFKBIE,
TRIP10, MAN2B1, PKD2L1, TNFRSF14, C1QA, ARAP1, C3AR1, APOC1, SLCO2B1, ARHGEF2, APOE, ADAP2, RAB20, NAPA, TNFAIP2, CREG1, GNAI2, FCGRT, TSC22D4, OSGIN1, INF2, LGMN, NINJ1, VAC14, LACTB,
PLXND1, ARHGEF11, SPHK1, ABR, KIAA0930, GAA, NPC2, CCR1, GRINA, CAPG, RNH1, TMBIM1, MMP9, SLC66A2, NFKB2, NAGLU, CYBB, CHMP4B, ANXA11, AGPAT3, PNPLA6, LGALS9, GSN, RAPGEF1, CEBPB,
TYMP, OSCAR, TPRA1, RP11-295K3.1, TFE3, ABHD12, CTSZ, FPR3, PLAUR, MGAT1, TMEM127, FAM20C, SPSB1, LAMP1, OGFR, SLC49A3, TMEM51, CYFIP1, SLC2A6, CD14, MOB3C, PIM3, EMILIN2, PFKFB3, ACP2
